Organism: Canis lupus familiaris
Source: Gene Ontology annotations
Aspect: molecular function
Evidence codes: IBA biological aspect of ancestor; IEA electronic annotation

Genes annotated directly (1):
- B3GALT6 (beta-1,3-galactosyltransferase 6): enables, IEA; IBA

GO term: galactosylxylosylprotein 3-beta-galactosyltransferase activity
Catalysis of the reaction: 4-beta-D-galactosyl-O-beta-D-xylosylprotein + UDP-galactose = 3-beta-D-galactosyl-4-beta-D-galactosyl-O-beta-D-xylosylprotein + UDP.
Identifier: GO:0047220
Parent terms: is a UDP-galactosyltransferase activity; is a catalytic activity, acting on a glycoprotein
